ZNF615 (zinc finger protein 615)
Homo sapiens, TransmiR v3, ChIP-seq

Level 1: binding at a predicted promoter (4):
hsa-mir-4485, hsa-mir-4793, hsa-mir-7-3, hsa-mir-12136
